Organism: Homo sapiens
Source: Harmonizome dataset COMPARTMENTS Curated Protein Localization Evidence Scores
Set type: cellular component
Association: protein-cellular component associations by integrating evidence from manual literature curation
Measurement: association by literature curation

Genes (7):
ZFYVE27 LAMP5 DCC NECTIN1 EXOC7 EXOC4 TRPV2

Gene list: growth cone membrane
The portion of the plasma membrane surrounding a growth cone. (Gene Ontology, GO_0032584)
